# Microprocessor complex

Organism: Homo sapiens
Source: Harmonizome dataset CORUM Protein Complexes
Set type: protein complex
Association: protein-protein complex associations from curated complexes
Measurement: association by literature curation

A protein complex that binds to heme and to pri-miRNAs, and is required for the formation of a pre-microRNA (pre-miRNA), the initial step of microRNA (miRNA) biogenesis. The complex is composed of the double-stranded-RNA-specific RNase Drosha (also called RNASEN) and the RNA-binding protein DGCR8 (heme-free or heme-bound forms). Within the complex, DGCR8 function as a molecular anchor necessary for the recognition of pri-miRNA at dsRNA-ssRNA junction and directs RNASEN/Drosha to cleave the 3' and 5' strands of a stem-loop to release hairpin-shaped pre-miRNAs. (Gene Ontology, GO_0070877)

Genes (2):
- DGCR8 (DGCR8 microprocessor complex subunit)
- DROSHA (drosha ribonuclease III)

Link: http://mips.helmholtz-muenchen.de/genre/proj/corum/complexdetails.html?id=3056
